TULP3
Homo sapiens, miEAA, NPInter mature

microRNAs (22):
- hsa-miR-132-3p
- hsa-miR-133a-3p
- hsa-miR-133b
- hsa-miR-137-3p
- hsa-miR-199a-3p
- hsa-miR-199b-3p
- hsa-miR-212-3p
- hsa-miR-217-5p
- hsa-miR-377-3p
- hsa-miR-4257
- hsa-miR-4302
- hsa-miR-452-3p
- hsa-miR-486-3p
- hsa-miR-509-3-5p
- hsa-miR-509-3p
- hsa-miR-520g-3p
- hsa-miR-520h
- hsa-miR-548g-3p
- hsa-miR-571
- hsa-miR-598-3p
- hsa-miR-628-3p
- hsa-miR-93-3p
